PMC12146336-Data_Sheet_1.pdf-167-ZNF681_ZNF681
Homo sapiens, Harmonizome dataset Rummagene Transcription Factor Associations 2026

Study: PMC12146336
Set type: transcription factor
Association: gene-transcription factor associations from automated text-mining of biomedical literature
Measurement: association by text-mining

Genes (41):
- AFF3 (ALF transcription elongation factor 3)
- BEND4 (BEN domain containing 4)
- CACNB4 (calcium voltage-gated channel auxiliary subunit beta 4)
- CBR3 (carbonyl reductase 3)
- COCH (cochlin)
- CXCR5 (C-X-C motif chemokine receptor 5)
- EML6 (EMAP like 6)
- FCGBP (Fc gamma binding protein)
- FCRL2 (Fc receptor like 2)
- FCRLA (Fc receptor like A)
- GCNT4 (glucosaminyl (N-acetyl) transferase 4)
- GDF7 (growth differentiation factor 7)
- GOLGA6L9 (golgin A6 family like 9)
- GPR183 (G protein-coupled receptor 183)
- HLF (HLF transcription factor, PAR bZIP family member)
- HPCAL4 (hippocalcin like 4)
- HS3ST1 (heparan sulfate-glucosamine 3-sulfotransferase 1)
- IKZF2 (IKAROS family zinc finger 2)
- ISM1 (isthmin 1)
- KIT (KIT proto-oncogene, receptor tyrosine kinase)
- KLRK1 (killer cell lectin like receptor K1)
- KPNA5 (karyopherin subunit alpha 5)
- LARGE1 (LARGE xylosyl- and glucuronyltransferase 1)
- LARGE2 (LARGE xylosyl- and glucuronyltransferase 2)
- MAP9 (microtubule associated protein 9)
- MS4A1 (membrane spanning 4-domains A1)
- MYBL1 (MYB proto-oncogene like 1)
- PAX5 (paired box 5)
- PCDH9 (protocadherin 9)
- PTPRK (protein tyrosine phosphatase receptor type K)
- RORA (RAR related orphan receptor A)
- SHISA8 (shisa family member 8)
- SLC4A7 (solute carrier family 4 member 7)
- SPIB (Spi-B transcription factor)
- SYNPO (synaptopodin)
- TNFRSF13C (TNF receptor superfamily member 13C)
- TRIM2 (tripartite motif containing 2)
- TSPAN13 (tetraspanin 13)
- WNT7A (Wnt family member 7A)
- ZDHHC11B (zDHHC palmitoyltransferase 11B (putative))
- ZNF483 (zinc finger protein 483)
